Organism: Mus musculus
Source: MSigDB 2026.2.Mm, GO biological process

Members (26):
Angpt1, Apoe, Bmp6, Capn1, Ccl4, Cxcr2, Ehf, Fgfbp3, Gm45837, Il18, Ocln, Pde3a, Ptp4a3, Sbp, Sbpl, Sell, Spry1, Tacr1, Tacr2, Tgfb1, Tjp1, Tjp2, Tjp3, Trpv4, Ucn,
Vegfa

Set: GOBP_POSITIVE_REGULATION_OF_VASCULAR_PERMEABILITY
positive regulation of vascular permeability
Exact source: GO:0043117
